# MELENGESTROL ACETATE

Organism: Homo sapiens
Source: Probes & Drugs

Targets (4):
- TGR: biochemical pActivity 4.3
- FFP: biochemical pActivity 4.25
- KMT2A (lysine methyltransferase 2A): biochemical pActivity 4.55
- MEN1 (menin 1): biochemical pActivity 4.55
